Disease: essential thrombocythemia
Species: Homo sapiens
Database: Rat Genome Database disease ontology annotations
Description: A myeloproliferative neoplasm that is characterized by sustained thrombocytosis in the blood, increased numbers of large, mature megakaryocytes in the bone marrow, and episodes of thrombosis and/or hemorrhage and that results in the overproduction of platelets.
Identifier: DOID:2224
Synonyms: autosomal dominant thrombocytoses; autosomal dominant thrombocytosis; essential thrombocythaemia; Essential Thrombocythemias; familial thrombocytosis; Hemorrhagic Thrombocythemia
Parent terms: is a myeloproliferative neoplasm; is a thrombocytosis
Evidence codes: EXP inferred from experiment; IAGP association of genotype and phenotype; IDA direct assay; IEP expression pattern; ISS sequence or structural similarity

Genes annotated directly (16):
- CALR (calreticulin): IAGP from OMIM; IAGP PMID:25860380; ISS from MouseDO | severity, IAGP PMID:24496303
- CD36 (CD36 molecule (CD36 blood group)): IEP PMID:8555064
- CD40LG (CD40 ligand): IEP PMID:22196954
- ELANE (elastase, neutrophil expressed): IEP PMID:18768782
- FGF2 (fibroblast growth factor 2): EXP from CTD PMID:15682418
- IFNA2 (interferon alpha 2): EXP from CTD PMID:12924084
- JAK2 (Janus kinase 2): EXP from CTD PMID:15781101; ISS from MouseDO | severity, IAGP PMID:23130336
- MPL (MPL proto-oncogene, thrombopoietin receptor): IAGP from ClinVar PMID:11133753; IAGP from ClinVar PMID:14764528; IAGP PMID:14764528; 4 more
- MYB (MYB proto-oncogene, transcription factor): ISS from MouseDO
- PDGFA (platelet derived growth factor subunit A): EXP from CTD PMID:15682418
- PDGFB (platelet derived growth factor subunit B): EXP from CTD PMID:15682418
- SH2B3 (SH2B adaptor protein 3): IAGP from OMIM; IAGP from ClinVar PMID:25741868
- TGFB1 (transforming growth factor beta 1): EXP from CTD PMID:15682418
- THPO (thrombopoietin): IAGP from ClinVar; IAGP from OMIM; IAGP from ClinVar PMID:25741868; 3 more
- VCAM1 (vascular cell adhesion molecule 1): IEP PMID:24434346
- VWF (von Willebrand factor): IDA PMID:25876231
